# X-linked nonsyndromic deafness

Organism: Rattus norvegicus
Source: Rat Genome Database disease ontology annotations
Evidence codes: ISO sequence orthology

A nonsyndromic deafness characterized by an X-linked inheritance mode.

Genes annotated directly (1):
- Smpx (small muscle protein, X-linked): ISO from ClinVar

Further genes annotated to more specific terms (8):
Pou3f4, Rab33a, Col4a6, Prps1, Gprasp2, Gjb6, Aifm1, Gjb2

Identifier: DOID:0050566
Synonyms: X-linked deafness
Parent terms: is a nonsyndromic deafness; is a X-linked monogenic disease; is a sensorineural hearing loss
Child terms with annotated genes: X-linked deafness 4 (1); X-linked deafness 2 (3); X-linked deafness 7 (1); X-linked deafness 1 (1); X-linked deafness 6 (1); X-linked deafness 5 (2)
